Organism: Caenorhabditis elegans
Source: WormBase anatomy annotations

Genes expressed here (6):
- egl-18 (Putative transcription factor egl-18): WBPaper00004833
- hlh-2 (Helix-loop-helix protein hlh-2): WBPaper00002826
- pha-4 (Defective pharyngeal development protein 4): WBPaper00031983
- tbx-8 (T-box transcription factor tbx-8): WBPaper00040986 | uncertain, WBPaper00006477
- elt-6 (Transcription factor elt-6): WBPaper00040986; WBPaper00004833
- tbx-9 (T-box transcription factor tbx-9): uncertain, WBPaper00006477

Genes expressed here: WBPaper00040986 (17):
nhr-67, lin-26, rad-54.L2, R144.3, egl-27, ceh-41, pal-1, ceh-21, eef-1A.1, myrf-2, dhhc-10, saeg-2, sup-37, zip-8, sdz-28, mep-1, B0310.2

Structure: MSaappp
embryonic cell
Identifier: WBbt:0006714
Parent terms: is a embryonic cell
